# ttf2

Organism: Homo sapiens
Source: Harmonizome dataset GeneRIF Biological Term Annotations
Set type: biological term
Association: gene-biological term associations from literature-supported statements describing functions of genes
Measurement: association by literature curation

transcription termination factor, RNA polymerase II. This gene encodes a member of the SWI2/SNF2 family of proteins, which play a critical role in altering protein-DNA interactions. The encoded protein has been shown to have dsDNA-dependent ATPase activity and RNA polymerase II termination activity. This protein interacts with cell division cycle 5-like, associates with human splicing complexes, and plays a role in pre-mRNA splicing. [provided by RefSeq, Jul 2008] (NCBI Entrez Gene Database, 8458)

Genes (5):
ESR1, FOXE1, MUC6, TFF2, TTF2
